lagging meiotic chromosomes
Schizosaccharomyces pombe, PomBase single-locus phenotype annotations

A cellular process phenotype in which homologous chromosomes or sister chromatids do not move towards the spindle poles at the same time during meiosis I or meiosis II, but instead one or more chromosomes remain distant from the spindle pole after the bulk of the DNA has separated. Segregation may stop before completing separation of chromosomes, or may eventually be completed.

Identifier: FYPO:0002091
Synonyms: chromosome segregation defects, lagging meiotic chromosomes; lagging chromosomes during meiosis; meiotic chromosome segregation defects, lagging chromosomes
Parent terms: is a abnormal meiotic chromosome segregation; is a lagging chromosomes
Child terms with annotated genes: lagging chromosomes during meiosis I (3); lagging chromosomes during meiosis II (3)

Genes whose perturbation gives this phenotype (2):
- dus3 (tRNA dihydrouridine synthase Dus3): dus3delta (deletion, microscopy) PMID:34798057
- mph1 (dual-specificity protein kinase Mph1): mph1delta (deletion, microscopy) PMID:23370392

Further genes annotated to more specific terms (4):
sgo1 csm1 klp6 sgo2
